# MYB81 binding targets

Organism: Arabidopsis thaliana
Source: Plant Cistrome DAP-seq (O'Malley et al. 2016)
Assay: DAP-seq on PCR-amplified, unmethylated leaf genomic DNA
Peaks: 966
Target rule: peak summit from 1,000 bp upstream to 200 bp downstream of the gene start

Genes with a peak near their start (252):
PCAP1, AT1G68526, UGD2, LPA66, MYB70, HPR3, AT3G59740, AT2G10970, AT1G61900, AT3G23370, AT4G01930, UBP24, AT3G13190, MMD1, YCF37, AT2G21430, AT1G73602, SEN1, GDU2, AT4G01935, AT3G11800, AT2G20562, AT5G40190, XCT, AT3G02860,
TSA1, AT3G09975, AT2G37750, AT4G13790, LSH2, ERF11, AT3G13880, AT3G11780, AKR4C8, AT4G39810, SLP2, AT1G21722, AT2G14460, AT1G55090, AT1G72660, AT2G01020, AT5G05985, AT5G61835, AT4G19970, AT2G14846, DEG9, AT2G43890, AT2G33255, AT5G41580, AT3G45580,
BSK3, AT1G26490, AT1G21928, HEME1, PRS3, AT1G03070, PREP2, ENODL14, AT5G25080, AT2G14870, CYP71B10, PIPK10, AT3G53890, AT3G11160, AT5G07570, AT3G25030, AT1G77250, AT5G66790, RSL4, AT1G16100, AT2G01710, ELC, AT3G53980, SNOR105, AT2G34190,
TET14, KCS18, AT1G70985, AT4G30900, AT5G10340, AT4G23580, AT1G76010, CAB1, AT2G38480, AT1G13780, AT3G27570, AT1G23880, HMGB5, ATCSLB05, AT2G14520, AT2G14760, AT3G57970, AT3G57890, ZFHD1, HCF164, AT1G22750, AT1G79010, RKD1, AT2G24460, AT3G09200,
RA-5, AT2G43138, AT2G14255, AT3G07340, AT2G14710, AT1G03240, AT2G24170, AT2G33280, AT4G20250, VIM1, AT1G21930, AT4G22753, AT5G56410, AT1G78930, GTR1, AT5G07980, AT2G43340, LPA3, AT1G04850, AT1G78470, AT2G29340, AT2G42900, AT1G53935, IPT9, AT5G15940,
AT5G25820, AT1G29960, HSL2, AT1G32730, AT1G19660, AT5G64541, AT3G12410, AT2G38890, EXO70H3, AT3G59470, AT5G60310, AT2G30930, AT3G16750, NRPB7, AT4G14272, AT2G43235, CRCK2, AT2G35345, TCP9, AT1G04380, AT1G34418, AT4G01910, AT3G04300, SCL30, YY1,
AT4G15840, AT3G42140, ILA, TTG2, AT1G67635, RHD3, AT1G58248, SULTR3;1, TED7, AT4G01915, AT2G43137, AT2G14860, RSH3, XT1, OPT8, AT1G03180, PPCK2, HSK, AT5G57747, ABIL2, AT1G27530, AT5G45490, AT5G03944, emb2458, AT3G24840,
AT1G18470, AT2G20250, AT1G04171, STH, NTL8, AT3G62710, AT3G32036, AT5G64540, AT5G19210, AT2G08986, AT5G57750, CIPK18, AT1G32530, AT4G19250, AT1G30780, AT4G19420, CYP81K2, AT3G44718, AT2G04034, RAB7B, AT3G41979, AT1G42480, PUX4, PPa5, AT5G19485,
AT5G40405, AT2G34186, AT1G73050, AT2G01010, AT3G45220, AT4G09040, AT2G01021, AT3G44700, FUT6, AT2G22600, GLIP2, AT5G66650, AT3G50350, MAP1B, MSP2, AT5G34780, DAN1, GRP20, AT2G16586, SNRK2.10, AT5G03500, AT3G51440, AT2G19680, AT3G60340, AT2G23450,
PEX14, AT2G01023, AT4G13130, AT5G51180, AT3G23360, AT4G23760, AT1G26500, AT3G44450, TOPP1, AT5G65300, AT5G61610, SAHH2, AT3G16760, AT1G77280, AT3G13590, CYP38, MTPB1, CYP5, AT1G03320, GRF12, AT1G73655, AT4G37210, AT5G18760, AT5G34829, QUA3,
CIP8, AT4G15830

Family: MYB
Product: myb domain protein 81
GEO sample: GSM1925474
